Nras
Mus musculus, miEAA, miRTarBase mature

microRNAs (14):
mmu-miR-466c-3p, mmu-let-7b-5p, mmu-miR-3085-3p, mmu-miR-466o-3p, mmu-miR-30e-5p, mmu-miR-129-5p, mmu-miR-3064-5p, mmu-miR-1b-5p, mmu-miR-466m-3p, mmu-miR-466q, mmu-miR-1898, mmu-miR-466p-3p, mmu-miR-1896, mmu-miR-466b-3p
